Relations of Homo sapiens DEPP1 in MSigDB transcription factor motif sets, through Pathway Commons

DEPP1 has its expression controlled by MEF2A.